microRNA set: Prefoldin mediated transfer of substrate to CCT/TriC
Species: Homo sapiens
Database: miEAA, miRPathDB Reactome mature

microRNAs (9):
hsa-miR-615-3p, hsa-miR-324-5p, hsa-miR-541-5p, hsa-miR-186-5p, hsa-miR-4662a-3p, hsa-miR-3663-3p, hsa-miR-92a-3p, hsa-miR-708-5p, hsa-miR-16-5p
